# joint contractures involving the joints of the feet

Organism: Homo sapiens
Source: Harmonizome dataset HPO Gene-Disease Associations
Set type: phenotype
Association: gene-phenotype associations by mapping disease genes to disease phenotypes
Measurement: association by data aggregation

Contractures of one ore more joints of the feet meaning chronic loss of joint motion due to structural changes in non-bony tissue. (Human Phenotype Ontology, HP_0100492)

Genes (29):
IRF5, MYH3, AMER1, SALL1, PSMB8, BCOR, HLA-DRB1, PIEZO2, GLI3, CHRNG, PHYH, CCN2, CCR6, ERCC1, SCARF2, MMP2, SKI, CAV1, LIFR, HSPG2, NOD2, TBX4, FBN1, FLNA, FGFR3,
PHF6, KIAA0319L, TBX2, PEX7

Link: http://compbio.charite.de/hpoweb/showterm?id=HP:0100492
